# Kidney-b cell

Organism: Homo sapiens
Source: Harmonizome dataset Tabula Sapiens Gene-Cell Associations
Set type: cell type
Association: gene-cell type associations by differential expression of gene across cell types
Measurement: gene expression by RNA-seq

b cell from kidney associated with CL_0000236 (Tabula Sapiens)

Genes (100):
- OR2A5 (olfactory receptor family 2 subfamily A member 5)
- CIITA (class II major histocompatibility complex transactivator)
- CD79B (CD79b molecule)
- NTN5 (netrin 5)
- AIM2 (absent in melanoma 2)
- MCOLN2 (mucolipin TRP cation channel 2)
- PARP15 (poly(ADP-ribose) polymerase family member 15)
- BCL11A (BCL11 transcription factor A)
- TLR10 (toll like receptor 10)
- FCHSD2 (FCH and double SH3 domains 2)
- LPAR5 (lysophosphatidic acid receptor 5)
- STAG3 (STAG3 cohesin complex component)
- BANK1 (B cell scaffold protein with ankyrin repeats 1)
- HVCN1 (hydrogen voltage gated channel 1)
- TNFRSF13C (TNF receptor superfamily member 13C)
- SCIMP (SLP adaptor and CSK interacting membrane protein)
- CBFA2T3 (CBFA2/RUNX1 partner transcriptional co-repressor 3)
- GSAP (gamma-secretase activating protein)
- POU2F2 (POU class 2 homeobox 2)
- ZNF439 (zinc finger protein 439)
- SPDYE3 (speedy/RINGO cell cycle regulator family member E3)
- ADAM28 (ADAM metallopeptidase domain 28)
- TRAF5 (TNF receptor associated factor 5)
- LYL1 (LYL1 basic helix-loop-helix family member)
- BTLA (B and T lymphocyte associated)
- RALGPS2 (Ral GEF with PH domain and SH3 binding motif 2)
- TMEM156 (transmembrane protein 156)
- MICAL3 (microtubule associated monooxygenase, calponin and LIM domain containing 3)
- TP53INP1 (tumor protein p53 inducible nuclear protein 1)
- SEL1L3 (SEL1L family member 3)
- TLR6 (toll like receptor 6)
- ANKRD44 (ankyrin repeat domain 44)
- IRF8 (interferon regulatory factor 8)
- CD22 (CD22 molecule)
- PLCG2 (phospholipase C gamma 2)
- BCAS4 (breast carcinoma amplified sequence 4)
- HLA-DOB (major histocompatibility complex, class II, DO beta)
- CD180 (CD180 molecule)
- PAX5 (paired box 5)
- SPIB (Spi-B transcription factor)
- L3MBTL3 (L3MBTL histone methyl-lysine binding protein 3)
- CEMP1 (cementum protein 1)
- TFEB (transcription factor EB)
- FCMR (Fc mu receptor)
- SLC2A11 (solute carrier family 2 member 11)
- IKZF3 (IKAROS family zinc finger 3)
- GNG7 (G protein subunit gamma 7)
- AFF3 (ALF transcription elongation factor 3)
- COL4A3 (collagen type IV alpha 3 chain)
- RNGTT (RNA guanylyltransferase and 5'-phosphatase)
- GAPT (GRB2 binding adaptor protein, transmembrane)
- CD52 (CD52 molecule)
- SNX22 (sorting nexin 22)
- TNR (tenascin R)
- ZNF860 (zinc finger protein 860)
- RABEP2 (rabaptin, RAB GTPase binding effector protein 2)
- POU2AF1 (POU class 2 homeobox associating factor 1)
- STX7 (syntaxin 7)
- CD37 (CD37 molecule)
- BLK (BLK proto-oncogene, Src family tyrosine kinase)
- BAIAP3 (BAI1 associated protein 3)
- INPP5D (inositol polyphosphate-5-phosphatase D)
- OSBPL10 (oxysterol binding protein like 10)
- BACH2 (BACH transcriptional regulator 2)
- GRAPL (GRB2 related adaptor protein like)
- QRSL1 (glutaminyl-tRNA amidotransferase subunit QRSL1)
- ITPR1 (inositol 1,4,5-trisphosphate receptor type 1)
- SPDYE1 (speedy/RINGO cell cycle regulator family member E1)
- GLRA3 (glycine receptor alpha 3)
- TMEM154 (transmembrane protein 154)
- SHISA8 (shisa family member 8)
- VPREB3 (V-set pre-B cell surrogate light chain 3)
- LTB (lymphotoxin beta)
- MEF2C (myocyte enhancer factor 2C)
- SPDYE2 (speedy/RINGO cell cycle regulator family member E2)
- OR6B1 (olfactory receptor family 6 subfamily B member 1)
- TAS2R40 (taste 2 receptor member 40)
- GOLGA6L22 (golgin A6 family like 22)
- ZNF107 (zinc finger protein 107)
- ANKRD34A (ankyrin repeat domain 34A)
- PDE7A (phosphodiesterase 7A)
- TRIM22 (tripartite motif containing 22)
- ATM (ATM serine/threonine kinase)
- MGAT5 (alpha-1,6-mannosylglycoprotein 6-beta-N-acetylglucosaminyltransferase)
- KCNIP2 (potassium voltage-gated channel interacting protein 2)
- ST6GAL1 (ST6 beta-galactoside alpha-2,6-sialyltransferase 1)
- TEX9 (testis expressed 9)
- ARHGAP25 (Rho GTPase activating protein 25)
- BTN2A2 (butyrophilin subfamily 2 member A2)
- ARHGAP24 (Rho GTPase activating protein 24)
- CD72 (CD72 molecule)
- DRAM2 (DNA damage regulated autophagy modulator 2)
- ZDHHC23 (zDHHC palmitoyltransferase 23)
- CD19 (CD19 molecule)
- PATL2 (PAT1 homolog 2)
- C1QL3 (complement C1q like 3)
- ZNF441 (zinc finger protein 441)
- CHMP7 (charged multivesicular body protein 7)
- LHX4 (LIM homeobox 4)
- KCNH8 (potassium voltage-gated channel subfamily H member 8)
